# regulation of extracellular matrix assembly

Organism: Gallus gallus
Source: Gene Ontology annotations
Aspect: biological process
Evidence codes: IEA electronic annotation

Any process that modulates the frequency, rate or extent of extracellular matrix assembly.

Genes annotated directly (2):
- AGT (angiotensinogen): involved in, IEA
- NOTCH1 (notch 1): involved in, IEA

Further genes annotated to more specific terms (2):
BVES, RGCC

Identifier: GO:1901201
Parent terms: is a regulation of cellular component biogenesis; is a regulation of extracellular matrix organization
Regulates: regulates extracellular matrix assembly
Child terms with annotated genes: positive regulation of extracellular matrix assembly (2)
